Relations of Homo sapiens ENDOV in curated interaction databases, through Pathway Commons

ENDOV interacts with ANKRD40 (IntAct/BioGRID) [PMID 26186194, 28514442, 33961781]; APAF1 (IntAct/BioGRID) [PMID 26186194, 28514442, 33961781]; APEX1 (BioGRID) [PMID 28986522]; BBS2 (BioGRID) [PMID 26186194]; CCT2 (BioGRID) [PMID 26186194]; IMPDH1 (BioGRID) [PMID 33961781]; NELFCD (IntAct/HPRD) [PMID 16169070]; NOP9 (IntAct/BioGRID) [PMID 26496610]; PASK (BioGRID) [PMID 33961781]; PDCL (IntAct/BioGRID) [PMID 26186194, 28514442, 33961781]; PRPSAP2 (IntAct/HPRD) [PMID 16169070]; RNF31 (IntAct/BioGRID) [PMID 26186194, 28514442, 33961781]; SEPHS2 (IntAct/BioGRID) [PMID 26186194, 28514442, 33961781]; TSC22D3 (IntAct/BioGRID) [PMID 26186194, 28514442]; TUBA1A (BioGRID) [PMID 33961781]; VWA8 (IntAct/BioGRID) [PMID 26186194, 28514442, 33961781]; ZNG1A (BioGRID) [PMID 33961781]; ZNRD2 (BioGRID) [PMID 33961781].